Organism: Homo sapiens
Source: Harmonizome dataset CTD Gene-Disease Associations
Set type: disease
Association: gene-disease associations by manual literature curation
Measurement: association by literature curation

Genes (109):
TTC19, SOD1, L1CAM, CYP3A4, CAT, BAX, CASP3, IL6, DRD2, TNF, PRL, CYP2D6, NOS2, BCL2, IL1B, ABCB1, FOS, EGR1, BDNF, JUN, SOD2, GSK3B, DRD1, HMOX1, VEGFA,
MAPK1, RELA, CTNNB1, IFNG, GSTM1, GSTP1, GFAP, DBH, TP53, RGS2, CYP1A2, CYP11A1, NFKBIA, MAPK3, MAPK8, CCL2, NR3C1, CXCL8, ALDH1A1, ABCC2, PPP1R1B, TH, MYC, CDK5, IL2,
SLC6A4, GAD1, NFE2L2, DRD3, AKT1, NOS1, POMC, HSPD1, MTOR, FOSB, NR4A2, CTSL, SLC22A2, CYP2C8, NGF, ATP2A2, TLR4, KCNH2, DUSP1, BCL2L1, PARP1, NPY, CXCL10, KCNJ6, GCLC,
ICAM1, FAS, CYP2E1, F3, GDNF, MAPT, CD151, HTR2C, PDYN, CDKN1A, DDIT3, CASP8, CYP2C9, ATP1A1, MAP3K7, PDE4B, ACHE, CXCL1, GRIN2B, GSTT1, CASP7, FSHB, NFKB1, CDKN1B, CCND1,
PLAT, ABCC3, GNAI2, HRAS, BNIP3, PLA2G4A, GRIN1, IL23A, NR1I2

Gene list: Gait Disorders, Neurologic
Link: http://ctdbase.org/detail.go?type=disease&acc=MESH:D020233
